GO term: 1-acylglycerol-3-phosphate O-acyltransferase activity
Species: Rattus norvegicus
Database: Gene Ontology annotations
Description: Catalysis of the reaction: acyl-CoA + 1-acyl-sn-glycerol-3-phosphate = CoA + 1,2-diacyl-sn-glycerol-3-phosphate.
Identifier: GO:0003841
Synonyms: 1-acyl-sn-glycerol-3-phosphate acyltransferase activity; lysophosphatidate acyltransferase activity
Parent terms: is a acylglycerol O-acyltransferase activity; is a lysophosphatidic acid acyltransferase activity
Aspect: molecular function
Evidence codes: IBA biological aspect of ancestor; IDA direct assay; IEA electronic annotation; ISO sequence orthology; ISS sequence or structural similarity

Genes annotated directly (8):
- Agpat4 (1-acylglycerol-3-phosphate O-acyltransferase 4): enables, IEA; ISS; IBA; ISO
- Agpat1 (1-acylglycerol-3-phosphate O-acyltransferase 1): enables, IEA; IBA; ISO
- Lclat1 (lysocardiolipin acyltransferase 1): enables, ISO
- Lpcat1 (lysophosphatidylcholine acyltransferase 1): enables, IDA PMID:16864775; IEA
- Pnpla3 (patatin like domain 3, 1-acylglycerol-3-phosphate O-acyltransferase): enables, IEA; ISO
- Agpat5 (1-acylglycerol-3-phosphate O-acyltransferase 5): enables, ISO
- Agpat3 (1-acylglycerol-3-phosphate O-acyltransferase 3): enables, IBA; IEA; ISO
- Agpat2 (1-acylglycerol-3-phosphate O-acyltransferase 2): enables, IEA; IBA; ISO

Genes annotated directly: enables, IEA; ISS; ISO (5):
Abhd5, Gpat2, Gpat3, Lpcat2, Mboat2

Shown not to apply (1):
- Gpat4 (glycerol-3-phosphate acyltransferase 4): enables, ISO
